GO term: 3'-5' DNA/RNA helicase activity
Species: Candida parapsilosis CDC317
Database: Gene Ontology annotations
Description: Unwinding of a DNA/RNA duplex in the 3' to 5' direction, driven by ATP hydrolysis.
Identifier: GO:0033679
Synonyms: 3' to 5' DNA/RNA helicase activity; ATP-dependent 3' to 5' DNA/RNA helicase activity; ATP-dependent 3'-5' DNA/RNA helicase activity
Parent terms: is a DNA/RNA helicase activity
Aspect: molecular function
Evidence codes: IEA electronic annotation

Genes annotated directly (3):
- MCM6 (MCM DNA helicase complex subunit): contributes to, IEA
- CDC47 (DNA replication licensing factor MCM7): contributes to, IEA
- CDC54 (MCM DNA helicase complex subunit): contributes to, IEA
